Organism: Danio rerio
Source: FishEnrichr library GO Biological Process GeneRIF
Set type: genes linked to the term through PubMed papers that mention both

Genes (9):
- grem2b (gremlin 2, DAN family BMP antagonist b)
- kcnh6a (potassium voltage-gated channel subfamily H member 6a)
- mybpc2b (myosin binding protein Cb)
- qkia (QKI, KH domain containing, RNA binding a)
- rbm24a (RNA binding motif protein 24a)
- rnf207b (ring finger protein 207b)
- tbx20 (T-box transcription factor 20)
- tpm3 (tropomyosin 3)
- vdac2 (voltage-dependent anion channel 2)

Set: regulation of cardiac muscle cell contraction (GO:0086004)
